Organism: Xenopus tropicalis
Source: Xenbase phenotype annotations

Genes whose perturbation gives this phenotype (5):
- dync1i2 (dynein, cytoplasmic 1, intermediate chain 2): morpholino injection PMID:17112317
- inhbb (inhibin subunit beta B): morpholino injection PMID:17112317
- actr6 (ARP6 actin related protein 6 homolog): morpholino injection PMID:17112317
- tbx2 (T-box 2): morpholino injection PMID:17112317
- ywhaq (tyrosine 3-monooxygenase/tryptophan 5-monooxygenase activation protein theta): morpholino injection PMID:17112317

Phenotype: abnormal trunk morphology
Any unspecified morphological anomaly of the trunk, such as, for example, abnormal shape or colour.
Identifier: XPO:0101735
Synonyms: abnormal morphology of trunk
